Set: 22RV1
Species: Homo sapiens
Database: Harmonizome dataset COSMIC Cell Line Gene Mutation Profiles
Description: Human prostate carcinoma cell line; derived from a human prostate carcinoma xenograft (CWR22R) that was serially propagated in nude mice after castration-induced regression and relapse of the parental, androgen-dependent CWR22 xenograft. (BRENDA Tissue and Enzyme Source Ontology, BTO_0002999)
Set type: cell line
Association: gene-cell line associations by mutation of gene in cell line
Measurement: gene mutation by data aggregation

Genes (2464):
IL17C, ANO3, CCDC13, ZNF536, CHD1, NUP214, LTBP3, PIK3C2A, TINF2, FBN3, RADIL, CROCC, NUAK1, PARG, MDGA1, FCN3, CFH, TMCC2, UNC79, DAB2, CDC42BPA, ATAD5, PRKAA2, MUC4, PLPBP,
OTUD4, HSPA12A, PRR11, EFNA3, TBC1D12, DPH7, MYO1G, HEMGN, DUSP8, KCNQ4, NAPSA, PTPN14, ZSWIM8, TBPL2, NYNRIN, TIMM17B, VWA3A, FBN1, GBP4, RBMXL3, SDR9C7, SFI1, GJC1, VWCE, IFRD2,
COL14A1, SOST, COL4A1, PTPRC, GCC2, GALNT12, USP35, SLC18A3, MED15, TMC4, PCDHB3, GPR180, ZNF615, KDM5A, OR10P1, SOBP, CEP95, LRRTM1, PTPN9, ABLIM2, SH3GL3, PITRM1, PIGT, CFHR1, LCN15,
MROH7, EPHA5, BRCA2, ABCG4, MSI1, NUMBL, GATAD2B, PHKB, CCDC137, STN1, FAT3, SASH3, NUB1, NKAPL, FEM1C, TMEM156, PCLO, CNOT1, FBXL8, ALDH5A1, H1-1, HIRIP3, FNBP4, ASH1L, GCM1,
POLG2, OR51G2, ZNF721, PPL, ALPK2, ADAMTS2, GNPAT, FOXO3, SLC36A1, MYO5B, AFG1L, LOC81691, FBLN1, EGR1, DNAH9, SEMA3A, CARD11, ARFGEF2, EIF4G2, HERC1, MT1F, TAOK3, GNB5, NSD2, AMACR,
ADGRL3, MLLT1, SKIC2, B3GNT1, CA12, TDO2, OSBPL11, MYO16, DUOXA1, MYCBP2, FOXK1, PLVAP, OR10H2, CEP126, CNTN2, DMRTC2, SOAT2, CNKSR1, DNAAF11, SRRM1, PLXNA1, RAB27B, MYH7, USP54, FAM50A,
SBNO2, DIS3, CPLANE2, PCDH1, ANKRD17, LAMA2, GATA4, SMAP1, TTLL13, DKK1, ROBO4, LYPLA2, PALD1, SLC39A10, TXNRD3, RPS3, VEGFB, NR0B2, PIBF1, CNTN4, PIWIL1, ZNF862, CCT4, PLCH2, OR6K3,
ANKRD44, AHDC1, ZMYM6, OR5H15, HIPK2, TTC8, STAR, ADAMTS17, PTPRH, AARS2, NAP1L4, RAB40C, LRRC14, CFHR5, UGT1A4, TRAK1, RPS5, RYR1, ITSN2, QPCT, THOC5, PLXNB2, GPS1, GBF1, GXYLT2,
CCR6, YIF1A, GAB3, MIPEP, PDCD11, UNC5B, USP32, INA, PCDHA7, PLAGL2, LBR, CDCA7L, WRAP53, POP1, KLRK1, IL6ST, AARS1, TRPS1, AHSA2P, TIAM1, B4GALT6, TNFSF12-TNFSF13, SLC12A1, IL2, FREM1,
KRTAP10-4, CNN3, A1CF, HCFC2, BMP1, LRRFIP1, FN1, MRPL23, WDR87, RBM14, SVIL, CACNB2, CTBP2, TK2, FAABTP, OR2F2, CUL3, DAAM2, KIF21A, FURIN, VAV2, UNC13B, PIK3CA, LCMT2, PLA1A,
MTHFSD, ST14, ABCC4, COL20A1, PABPC1, DNAH2, ALDOB, PXN, MPO, DDX43, SPATA2L, STEAP1, PAPSS2, PLCL1, NOL6, MRPL22, HSPD1, ZFAND4, TIMP2, ELMO1, KIF1A, NPM1, EHMT2, DENND3, EXD3,
DSCAML1, H2AC21, HTATSF1, ZFP91-CNTF, SPEN, AXL, XYLT2, CD4, PARVG, IFT122, ZNF517, MANEA, EDC4, JARID2, KIF24, VWA8, ITPR1, DGKD, CHRDL2, ATXN7, IL22RA2, SH3PXD2A, DYNC1H1, PLEKHG4B, FMO4,
PRDM14, ANTXR1, WNK2, ROBO1, C1QBP, FARP2, STX5, HNRNPC, KIF3C, MYO10, NFASC, FERMT1, CELF1, RHCE, NUDT5, SLC25A2, OLFM2, GALR2, CTNNBL1, HDAC11, TEKT1, NLRP3, RALGPS1, OR6C75, PIK3CG,
INHBA, DCTN1, NMT1, GPX3, BAAT, ARHGEF15, PABPC3, ZNF432, RPE65, MON2, SPN, CDH15, VPS13C, GPRIN2, CTBP1, WDR62, MDN1, C2CD3, ESR2, SPATA20, PIPOX, SLC7A9, TLN2, FOXP1, SSTR1,
HERC5, DIRAS1, PDS5B, CDH19, MTMR11, CENPF, FLNC, DNAJC5B, VWDE, PPM1N, TMBIM4, SP140, LAMB2, GALNT1, HNRNPA0, CDC42EP4, RABL3, TTLL4, CECR2, CASD1, ABCA4, KRIT1, PAK6, OR4X2, SIPA1L1,
ITPRID1, SNX29, PTPN1, ZFP37, MORC1, POLR3D, E4F1, CHRNE, DTNB, AMPD2, TRIP10, TAF1C, IMP3, COX7B2, MAN2A2, USP25, SLF1, ANKEF1, LIPI, BCLAF1, DLX2, BCO2, GPR31, HSD3B7, JAK1,
CCAR2, GFPT2, DDX19A, COPB1, MAMDC4, SH3GLB1, EXO1, TLE2, ACIN1, ZNF556, EFNA4, TRPV4, MADD, APBB1IP, MPP2, PCDHGC3, ETFBKMT, CLEC10A, PHF2, ZNF234, ZCCHC2, EP400, NNT, BAHD1, MYBL2,
KIF3A, CARD14, OR5D16, ADGRF3, NTN5, MEX3D, HHIP, CEP128, ZCCHC7, FANCM, TAF2, TTC24, TMEM183A, TENM2, TKTL1, PWP2, GMFG, INTS7, MMD, EBI3, CNOT8, CLPX, MAP3K15, CIT, PPP6R1,
C4B, DMBT1, HIF1AN, LUC7L, IPO11, KEAP1, LIMCH1, MAPK13, AEN, MAP4K1, LAMB3, DENND4B, AR, FEV, ANGPTL7, MUC12, TBC1D23, WWP2, CFAP70, MYBL1, SALL1, FLI1, ITPRIPL2, MAGEA12, OLFM1,
MYH14, DEFB132, PTPRN, PUM2, RXFP3, SNX7, THSD7A, ZCCHC24, ARHGEF17, NACAD, EBF1, MTCL1, LMBR1L, NOVA1, HDAC7, KRT6B, SPIC, LOXHD1, PLEKHH2, CNKSR3, ZYG11A, OTUD7B, TRRAP, ATP9B, LINGO1,
TAP1, KCNH2, RAPGEF2, SESN2, TBKBP1, IDE, PVRIG, LRRC8E, PREX2, KCNT1, PGAP2, ZBTB7A, ARVCF, PCGF2, MTBP, USP20, AQR, ITPA, ZNF335, VPS16, OXR1, ELP4, GNRHR2, PDGFRA, PMPCA,
ACTA1, COL25A1, RGS12, VSTM4, DNAH10, GPBAR1, CC2D1A, ZNF585B, PLA2G4A, ZNF609, ZNF341, ZNF366, DLEC1, SLC5A10, YDJC, PIK3C2B, PTX4, CCNB1IP1, BAHCC1, MEST, ZNF326, ADAMTS9, KSR1, RIPK4, INPPL1,
OBSCN, DMXL1, CCDC144A, ANK2, LAPTM4B, YWHAE, SLC8B1, HNRNPM, EPS8L2, YY2, STAMBPL1, TRPC4, USP8, PDE2A, VPS13D, PIAS4, NRG1, KCNJ8, TBC1D15, RRAGD, ABCB4, MRTFA, DCAF12L1, HIPK1, IMPG2,
ZNF319, HERC2, DCAF6, RPTN, BTD, PI4KA, HMX2, RNF10, TGM4, TP53BP1, MYOF, ZNF679, ZNF180, VCL, COL12A1, CPQ, FZD7, GLG1, PIWIL2, ABCA1, GOLGA2, GALR1, GPRIN1, SLC38A9, SLC71A1,
RREB1, TCF7L2, CNTFR, SGO2, NLRC3, CAMKK2, FRMD4B, HHAT, UBN1, WWOX, CDYL2, FERMT3, TUT4, GADL1, ENO1, ADAMTSL3, ZNF574, TRPM5, MC1R, ADSL, TRAM1L1, OR6C76, APCS, HS3ST4, CORO6,
RMND1, MUSK, PGR, COL11A1, EDARADD, ZNF577, ST6GAL1, NGEF, DPP9, WDR26, LTF, TGIF2, PARP14, AP3B1, TMT1A, RPS6KA1, PTPRCAP, FKBPL, ZNF770, NOP16, ZNF724, CACNB1, LIFR, AP2A2, SCAF1,
ZAP70, SEMA3C, SFRP4, CCZ1, PCDHGA4, TMCO4, PARP10, MFRP, ACP4, NEK10, ZNF81, RIPK2, CDH4, KIF4B, POLR2J, C1QL4, SPTA1, DHX9, FAM234B, WDR13, RFX3, TLCD4, MMAA, TLE3, CNBD1,
TAF5L, RHOT1, TROAP, ATP10A, AVPR1B, ZNF600, ASTN2, GCOM1, PDE6D, TECTA, LRRC46, BCORL1, MARK4, STK10, PPFIA3, FRMPD1, LMOD1, ZNF808, PYGB, HOXC6, KIF1B, N4BP1, LRFN1, GSK3A, GJA10,
ZNF433, TMCO5A, NUP93, ASB4, ACTBL2, TAB1, MAPKAPK3, ARHGAP35, REM1, AP2M1, GIGYF2, KIAA0319L, BSCL2, SLC35G5, KMT2C, SERPINE2, ZMIZ2, NEDD4L, DNAH5, ZNF28, RPL10L, FBN2, CAMK1D, TMEM67, MYCN,
EHBP1, SULT1C2, CHFR, COL8A1, BAZ2A, TDH, ZHX2, ZNF652, MEFV, DNAH7, PCDHA12, TULP2, ACTG2, ZFHX3, DDHD2, CARMIL2, TRAPPC2L, GON4L, CEP350, KIF17, STAT5A, PMFBP1, NLGN2, ZSCAN5A, CCDC125,
CD93, TAL1, DIP2B, ZNF565, FHOD3, CABS1, TP53, PDE4D, COL22A1, THRAP3, EPHA3, LRRC58, TIMM50, HAPLN3, RPUSD4, ZNF148, CACNG8, PTK7, TLK2, MEN1, XYLT1, USP30, GCAT, MYH10, PPP1R9A,
ZFHX2, RC3H2, WDR93, ADAMTS19, GZMB, SHARPIN, PSRC1, SLC25A25, TBCK, SLC35F3, UHRF1, UCN, SLC5A2, TMEM184A, HSPG2, CCL3, SLC4A3, POLR1A, HADHA, OLFM3, BRSK1, TACC3, ZDHHC7, RYR3, PSMA8,
CLCA2, FGFBP1, KCNH7, MPDZ, NBN, RASAL2, SEC22A, SCN4A, FRYL, RNF217, RAB40B, COL19A1, RASGRF1, OR4P4, SORCS1, LMAN2L, IFI30, KLB, NUP153, SLC12A4, SP110, CAD, GRID2, SZT2, MARS1,
ARHGAP32, GOLGA3, RBM12B, SBK1, MLYCD, KHDRBS2, GNPDA1, UPF1, MKI67, GUCY2C, CALB1, TACR2, FCER1A, DEFB1, KRT74, OSGIN2, CC2D1B, PCDHB6, SS18L1, MYO18B, SPG7, ZBTB11, CFAP74, CAMSAP1, MTERF4,
ATP6AP1L, LPCAT1, HEATR5B, FASN, RIMS1, BAX, SRSF3, LSM10, CRYGA, UNC80, CAPN10, TAF5, CTTNBP2, PUM1, HYCC1, PCDHGA1, ARHGEF7, TMEM39B, C8G, MUC16, UHRF2, ZDHHC5, FGD5, CDH5, OAS3,
ATG2B, FBRS, SCYL2, SLC9A5, SYNJ2, IGSF22, HMGCL, FNDC1, TRIM17, FBLN2, CLIP3, ESPN, PTPN21, PSMF1, CELA3B, TRPM3, CFAP46, CHPF2, DRD5, STOM, NR1H2, PTPRG, DBX1, HEPH, KIF5C,
RBBP6, SLC7A2, ZNF169, CTNND2, MLLT10, RSF1, MYH3, TFPT, SMG1, DQX1, ANKRD27, THAP5, ZNF675, TET1, ESX1, MASP2, SRSF10, ATAD2, PKP3, OR2M3, IL20RA, GRAP, RGL2, FAM13B, MED28,
RIC1, TKT, MED12L, DOCK3, LEMD1, SLC40A1, CA7, PCDHGB1, SLC12A5, SRPRA, HSPA12B, SYNE2, ITGA5, RYR2, CBLN3, CRYZ, USF1, OPA1, MFAP4, ATE1, ADCY5, CMTR1, BNC2, OSBPL10, CEMIP2,
RBM24, TRAF4, DSP, PCDHA5, MYO15A, SREK1IP1, ZNF618, NDC80, PLOD1, OSBPL5, NOP14, ZNF671, NWD2, POLD1, ETNK2, LAMA1, TIMP3, CDC73, ADGRE1, CYP17A1, FSTL5, RAD18, SUGP2, AMBRA1, GPAT2,
GRIN2A, CEP78, MN1, MCM3, SPTLC3, SPTAN1, LONRF2, SPIDR, CLCNKB, KDM4D, NEB, USP24, KDM1A, SSX5, LMAN1L, SFPQ, ZBTB5, MYH7B, CLIP2, SSH3, INF2, KAT5, FGFRL1, CDH23, CNGB1,
ZC3H7B, MIGA1, AASS, DCUN1D5, CLCA1, UBE3D, ZBTB16, ENAM, NFATC2, NLGN1, SERPINA12, IL7R, PTPRD, MYH6, BTLA, ZBTB39, CTNND1, SLC6A13, DNAH6, CACNB3, VPS41, IMMP2L, AP3S1, ZNF248, EIF4G1,
POU3F4, POFUT2, HEG1, SOX13, IGHMBP2, TMSB10, CELA3A, MAGEA10, OR4A15, PM20D1, ABCD2, PTPN23, AGBL5, RAPGEF3, MSANTD4, TMPPE, EOMES, NUFIP2, KLHL1, CEP57, KNTC1, GLIPR1L1, ANAPC1, NSMAF, ASTN1,
TDRD12, SH3BGRL2, ARAP2, UNC5C, AHCTF1, RSPRY1, ZBED4, BEND3, SREBF1, MDH1B, SGIP1, MYO5A, TMPRSS6, FBXO39, APOB, LENG8, MORC2, ARRDC4, LRP6, ATAD3A, NAA25, RAB3IP, NIPA2, RFLNB, NOD2,
MTIF2, NOTCH4, SIGLEC7, EFCAB5, IQCH, WDR49, RBM20, KIR3DX1, XRCC2, RCAN1, CACNA2D1, TCF25, MCM7, PRKCSH, DENND4C, MAP7D3, MEPCE, JAKMIP1, FLRT2, LMBRD2, CDC20B, LAMA4, RHOBTB2, NBPF4, MYO5C,
NADK2, PRRC2A, OR51E2, SNX15, HOXD12, ZSWIM6, HECTD2, SMR3B, COL6A1, SAMD9L, ODAD1, PXK, INSRR, FGF5, ZBBX, TRPM6, EEF1AKMT3, SOCS2, ITPR3, IGSF9B, RHBDF2, FREM2, RAD51AP2, HS3ST3B1, TP63,
SIPA1L2, POLD2, CACNA1C, ANO7, PDLIM5, PCDHA11, RASSF4, KIAA1549, RABEP2, NUDT15, FCRLA, CUX1, ERCC6, ICAM1, ZNF155, STON1-GTF2A1L, CAPS, PCDHGA7, MLNR, CHST2, TBC1D22A, SLC35F1, MYBPC2, SIGLEC6, TGFBI,
CHD7, CPNE8, EPHA7, ZNF142, CNTN5, SMOX, GLT8D1, SPTBN2, JAG1, ASXL1, WRN, H6PD, COL28A1, CEP120, TRHDE, JPH3, LRRC47, USP1, NOX5, NTS, B4GALNT2, F2, CPSF4, PSD4, SH3TC1,
C3, TTN, ATG9A, EFL1, BAZ1B, IL17RE, RETN, NR2E3, LMO7, KIRREL3, PLEKHG4, USP47, EDN3, NET1, SGPP1, FBXO44, SLC35A4, SLC17A4, RBAK, MAPK8IP3, LINS1, FAM135A, FAM117B, EHD1, VPS45,
DNAH1, RAB2B, CACNA1E, LMX1B, CREB3, CBFB, WDR76, HECW2, PRPF6, MSN, CAMSAP3, SLC3A2, RABEP1, AKAP5, ERBB3, MEAK7, CUX2, HSPB8, DEPDC5, DNAJB11, INSC, ZEB1, ATP2B2, SON, EXOC6B,
NALF1, PLXDC1, NCKAP5, CCDC91, PLPP2, THG1L, TYW2, PCNX2, SMPD4, ARHGEF1, PHF3, CALR3, ANTXR2, ANXA9, LIPT1, POR, B4GALNT4, ST8SIA6, ATP6V1A, TPTE2, FGF23, FBXO41, ZFP82, ZNF224, ADRA2A,
VASH1, TMEM116, TUBGCP6, DDX31, CENPC, TCAF2, SYNPO2, SRP9P1, NUDT22, NAE1, CYRIB, SYNE1, RFX4, KCNJ15, CDK7, OBSL1, CNNM2, HELB, CYB5R4, IQSEC1, BICD1, ANKRD18A, LAMA3, CDCA2, QARS,
VPS13B, ZNF480, ZNF782, LRBA, RBM25, CACNA1B, LY6D, HLCS, PRDM10, VCAN, BEST4, TPPP3, THNSL2, CDC25A, ZDHHC6, FBXO24, SDK1, MUC5AC, SNRK, TNR, TAB3, SVOPL, ATP2C2, STARD9, TRDMT1,
PACS2, CD22, NDRG2, CAPZA3, PKN3, PIAS1, PAK5, RPL22, CIC, YIPF2, TERF1, ANKRD62, DUSP10, ANO1, RIN2, NPAS4, MYADM, PMM2, CARMIL3, TXNDC8, RLN2, ENPP3, NPR1, BTNL3, KIF7,
PRAMEF1, NUCB1, CLCN6, B4GALNT3, GABPB1, CALR, DNAAF2, OR10G2, RBMX, SH3BP2, ENPP5, BMP10, RPAP1, MBNL2, DDX39B, GSDME, RSBN1L, MYBPC3, ANKRD26, LCE1F, MRTFB, SPOCK1, KCNN3, MYH9, HERC6,
PHACTR1, C4A, CYP3A43, LIG3, RNF31, OR2J2, PKD2L1, ST7L, DLG5, DMXL2, MYH11, LRRC17, ARHGEF3, R3HCC1, ZNF654, FOLR1, SPON2, NLRX1, RB1CC1, VSNL1, SYF2, PTPRO, FGF1, AEBP1, ABCA12,
FMNL1, ZNF93, IL21R, MAP3K13, LRRK1, RNASEH1, CDCA4, SPAG5, ATM, ARHGEF12, SLC7A14, CALCRL, FECH, ATP8B2, ZNF835, YTHDC2, ESRRB, MUM1, ZNF74, GRIA1, DAPK1, FAM47C, CEP83, EML3, CBFA2T2,
ABAT, KSR2, PHLPP2, MEIG1, AZI2, KIAA0232, PADI1, MCF2, CRYGB, SEM1, KAT6B, JAK2, AP5Z1, EGFLAM, DTX3L, MED14, OOEP, KMT2D, CFAP58, FBXO38, MBD3L1, EBF3, EXOC4, ARPC2, CMTR2,
SLC38A1, SOX1, ZNF646, MEGF6, ZMYM2, CALML5, EIF2AK3, ECM1, IK, GCDH, UCP3, GBP1, EP300, COL6A3, HEATR4, C7, PHF1, EMP1, HTR2A, MEF2D, DCLRE1C, PDGFRB, CYB561D2, CSMD3, ZBTB38,
CD200, SMTN, PER1, PLXND1, MRM2, FRMD8, KCTD19, TECPR1, GUCY1A1, NRP1, OR10J5, FARSA, DEDD2, HMGCS2, TNFSF8, SLC49A3, SESN1, SHC1, U2AF1, FSIP1, DARS2, SORL1, SERPINI2, TJP3, NELFB,
RPL6, STARD13, MBD1, GOLGA4, TMEM94, SSTR4, ATP4A, SLC2A1, USP19, TPM2, EFR3B, OR5T3, PON1, CSTF2T, CCDC18, PADI3, SLC27A4, GSTA5, CAPN13, ALDH2, CDH16, MYB, PTPRR, SCGB1A1, MGRN1,
DGCR2, MAP3K3, TOGARAM1, CDH10, NAA15, ANLN, AHNAK, ADAMTS13, OR5T1, OTUD4P1, MIS18BP1, MICB, GNAS, ADGRG7, POU4F1, DNAH17, DIAPH3, CARD6, OR2A4, LRRC30, SLC17A9, SOS2, KAT2A, DPM1, RIPOR3,
TCF23, LIG4, KCNH3, VIPR1, IRX4, LRRC37A2, PDE1A, SRGAP2, TIPARP, TNFSF12, COL15A1, CHD9, SYTL4, MYOM1, SLC22A1, ADAM9, NOTCH1, TMEM132D, ARMC8, UNKL, SHANK1, ZNF69, PHKG1, OR5B3, NADK,
TTC28, PAPPA2, MXD4, BPGM, HELLS, KLHL3, KRT16, WASHC4, SLC12A6, MYLK, ABHD17A, LEO1, GPRC6A, ACOT11, DPYSL4, REN, ZBTB20, NLRP12, PRKD3, DDI2, SPATA31D4, GHITM, KDM3B, ADGRA2, IPPK,
NOP56, NCAPD3, ITGA10, SLC68A1, C1QTNF7, CYP7B1, ANKFY1, PSMD4, GUSB, CHERP, RNF133, CROT, TTF1, ACTRT2, ACAP1, ENAH, BAIAP2L1, SCEL, USH2A, KRABD2, EPHX4, CACNA1H, SCNN1G, MMP2, RAB11FIP5,
MELTF, GPRC5C, CYLC2, CRTAC1, TSHZ1, LMF1, MAGEE1, G3BP2, ALMS1, ARHGAP45, CD163L1, ZNF277, PPRC1, ZP1, SV2C, CELA2A, IQGAP1, SCPEP1, RPH3A, ZRANB2, POLR1F, SEMG1, SLC25A52, BAG5, TFAP2E,
NPC1L1, TRIM46, GABRA4, DRG2, NFATC1, CPEB4, PKHD1L1, ADCY8, USP34, RELN, PALB2, HYDIN, DSG4, ZNF140, MAML2, CORIN, ENOSF1, MAP3K4, MYO1A, SLITRK4, DCST1, SGK3, PLCD1, MRPS5, ANKRD6,
DGCR8, CASZ1, SCNN1B, BOD1L1, CDCP1, NCOA1, CRIPAK, ADA2, DISP3, RRBP1, KDM4B, PGM1, FHOD1, HM13, COASY, ETV3, DHX37, LRRC41, FDXR, UBN2, ATRNL1, GABPA, EML6, ISL2, MRRF,
DAB1, CACNA1F, RAB4A, HIVEP3, EPB41L1, NXF1, ABLIM1, NUMB, ABCA10, HAUS3, DTX2, ENPP2, ATP2A3, ATP8B1, RECQL5, ARHGAP28, MNT, OR52K2, ACTR8, QRSL1, ADAMTS6, IL1A, KLHDC7A, GPAM, SIM2,
PCDHGA11, HACD3, TESPA1, FASTKD1, TENM1, NRG3, MUC17, LINGO4, ADAM15, ZBTB37, SHB, OR6C1, NELFCD, TUBA3C, OR52A5, BTN3A2, GCN1, GRIN3B, TCERG1, DZIP1L, MBD6, PPOX, PROX1, NOTCH2, RCN1,
CHD6, DKK4, LRRC43, TSPAN12, TAS2R60, CAPN12, PHC1P1, ZBTB3, SV2B, DCHS1, BCL9L, COL27A1, TAAR5, EPB41L2, SPRED3, OIT3, MOV10, GPIHBP1, LRRIQ3, CKAP2, RGPD4, CCL26, CEACAM8, OR4C46, MINK1,
TRAPPC12, ZBTB46, FBXO42, SPPL2A, LAMC2, LRRC42, CASP8AP2, DCHS2, RPS6KA2, DYRK4, OR52N1, SLC4A11, ACADL, AKAP12, SCARB1, BICDL2, ZBTB14, COG6, SH3BP5L, IL36A, IGF2BP1, EME1, ERC1, POLRMT, TRPA1,
NRBP1, MTFR1L, LARS1, MAEA, TFRC, OSCP1, DIXDC1, CSPG4, SLCO6A1, ABCA6, MLLT11, STK36, UPF2, ARPP21, DNM2, COG4, SELENBP1, APBB1, TNFRSF11A, C1QTNF9B, LMTK3, CSF3R, NAV2, CYP1B1, ACACA,
PNPLA2, MOB4, SLC22A13, IBSP, SOX30, ZFYVE19, DAPK3, CYP26B1, TSPEAR, ITPR2, ZNF503, TNRC6A, CDON, TET3, IP6K3, JAKMIP3, PALM3, MKNK1, ABCB5, MSGN1, STX16, PCK2, PHC2, KCNU1, TCF20,
ESRP2, NFRKB, NCAPG, USP7, MUC5B, NRAS, HUNK, CABIN1, PITPNM3, PPARGC1A, SCUBE2, CREBBP, ARHGAP6, PACSIN3, FAM110A, CIMAP1A, MAPKBP1, TBC1D5, CDC42BPB, CWF19L1, NFKB1, HSPH1, MTMR10, OR51J1, PPP2R2D,
UBA7, PPP6R2, RAB15, MTOR, RPGRIP1L, R3HDM2, ACACB, CMYA5, ADCY9, ATXN7L1, EVPL, FOXA3, COL18A1, TFAP2C, LRCH1, PARP4, DBH, SEC16A, GYS2, HIC1, FGD6, GABBR1, CEP104, CHL1, PRR12,
GPR143, SAP18, CHIA, DLD, STON2, EML5, RERE, GAD2, USP22, STIP1, EPHB6, EDEM2, ZNF236, TRIM72, ATN1, DZIP3, MTMR6, TST, TPP2, MYO3A, ZKSCAN1, NDUFS2, CYB561A3, HOOK2, ADAMTS14,
CRAT, MAB21L1, TTBK2, TGM3, PC, JADE2, SHC4, HDAC4, PDE4B, ANO4, BFAR, TRIM60, ACTL7B, METTL17, BICRA, HEATR1, STXBP5L, THOP1, SEMA3G, ZC3H13, INPP5K, TMC8, SATB2, RNF213, TRIOBP,
TRERF1, ARL9, RBP3, GABRB2, MMP15, ATP2A2, NPBWR2, PGGHG, KANK2, RTL5, PTPRZ1, PYCR3, CAPN9, GRHL1, SMC1B, OSBP2, ITIH1, GANC, AXIN1, KDM5C, MYORG, MYOM2, SLC9D1, SLC29A3, NHLRC2,
DIP2A, LRRTM4, NKG7, LOXL4, ABLIM3, TULP4, MITF, ABTB3, GOLGA7B, QRICH1, GFI1B, CABP2, LHX4, CFAP57, ARID1A, MACROH2A1, NAA35, RCC1L, THAP1, CLDN3, SEMA6B, PCDHA6, DHTKD1, NUBP2, TNRC6B,
ARHGEF25, SMAD1, SLC9C2, STS, C8A, ZNF322, OR2C3, KAT8, SYNE3, PCDHB8, ZNF658, FZD10, SRCAP, CPT1B, SNX17, P2RX1, SLX4, TRIP11, FSCN1, NEURL4, CENPN, GTF3C1, DUOX2, SFMBT2, ATP1B2,
DPP3, TMPO, NR2F1, SEC63, SPZ1, MYCBPAP, ATP2A1, PIKFYVE, RPL35, PPP1R12A, FAM90A1, MICU3, PKHD1, AAMP, SUPT5H, FBXW11, ZFYVE26, FBP2, CATSPERG, STOX1, KCNIP3, WDR55, ZNF292, NBPF10, HSF2BP,
BLTP2, TMEM201, TRAP1, DYNC1LI2, SIGLEC1, ACRBP, RUFY4, OR2M5, LIN54, ANO2, NLRP13, CEP152, INSL6, DBX2, DOCK2, USP6NL, FGFR1, RTN2, EMC3, FAU, RXRA, ZNF852, CERK, SELENOW, GPR179,
SLC25A44, XPO4, CILP, PRKCD, POTEG, CACNA1D, MYO7A, EGLN2, LAMA5, ASPG, PTGS1, PLXNB1, SCNN1D, POLG, NUP107, SIGLEC16, IL1RAP, SYCP1, SAT2, NUP50, OR2A12, VPS53, KIAA1614, SHANK2, LRTM2,
DYSF, GPS2, TMEM109, MUC19, BANK1, RIMS3, GJA8, HIBCH, OGDHL, ZC3H15, PCDH10, DOT1L, PRPF8, MICAL2, RBPJL, CNNM3, GREB1, GM2A, TARS1, DNMT3A, SLC44A2, ZNF804B, RAB17, KIAA1671, LRAT,
DOP1B, BNIP1, WIPF2, RAPGEF4, ESPL1, PRRC2C, RFX2, RB1, SERGEF, CAND2, SQSTM1, WDR7, MBD5, FILIP1, NBAS, CCDC88C, HP1BP3, LONP1, MAP2K3, USP11, PILRA, MCTP2, STRIP2, ATP6V0A2, NUMA1,
EVC, TMC6, SERPINB13, OSGEP, DDR1, PSD3, SLC4A7, CTU1, EIF4A1, CNTNAP1, TRIM67, MREG, RNF216, CYFIP1, PKD2L2, PLCH1, KLHL17, SIPA1L3, CLASP1, ESRRA, CCNF, DRC11, ASH2L, ACBD5, TGFBR3,
FMN2, BRD4, KANK4, SAXO6, RILPL1, LCT, HEPHL1, ULK4, HIVEP2, AKAP9, DNAH8, ZNF596, KCNIP4, CCDC66, PPP6R3, MAFK, CACNG1, STON1, MAN2B2, RBM34, ZNF33B, FAM178B, PSMG2, INSYN2A, NLRP5,
PCDHGA6, LIG1, PTGFRN, HDLBP, ZMYM3, COX7A1, LRRC37A, GABRA5, CYP4F22, BARD1, TFDP1, CARD8, MINDY1, CASKIN1, UCHL3, ZNFX1, EPHB4, CYP3A7, FCSK, MMP24, HS3ST3A1, UTRN, DCAF5, TM9SF4, MYH2,
SIRT3, NTPCR, RUSC2, ZNF362, MGAT5B, KCNQ5, LRP8, NUP98, WDR73, ERBB4, SEC14L3, PSMA3, DNMT1, MARK3, SLC43A1, ZNF285, DGAT2L7P, MARF1, MOV10L1, ICE2, ANKK1, CTR9, OTUD7A, SSX1, CTIF,
FYCO1, SCUBE3, POSTN, ITGAM, PDSS2, MAST2, PTMS, KAT6A, SNX19, VANGL2, RPGRIP1, FHL3, BTBD9, PNOC, C1QC, LIMA1, HBS1L, SLC2A13, UGCG, A2ML1, ZNF205, SLIT2, LCE2C, PCDHB18P, CIMIP2A,
UBR1, OR9A2, VASP, PEX1, TUBGCP4, BRAF, ADAM18, VNN1, AHRR, SNX31, BSND, CCHCR1, SLC15A4, RPTOR, MLF2, MZF1, ELF3, RBMS2, PPFIBP2, SNAPC2, ILK, LANCL2, CHCHD10, ZZEF1, MMP21,
TLR5, ZNF426, SGSM3, ZNF548, H2AC13, METTL16, AOX1, EPHB2, ASCC3, LMTK2, LONRF1, NRIP1, OR5H14, TXNIP, C6, CHAF1A, STARD3NL, RANBP6, ALPP, ZFP28, ABCC6, TANC1, NLRP6, ZFAND2B, KIF5A,
RNASEH2B, BSN, BCL7C, MOGAT3, VCP, AGRN, WASHC2C, ZBTB44, TET2, HLA-DMB, ABTB1, NUP210, PTCH1, PKD1, DHX16, RPF2, ADAMTS8, MACROH2A2, HJURP, PDE4DIP, TEP1, NCAPH2, OTOG, ATP8A2, HIF3A,
CDCP2, TBC1D14, TBX6, ADCY3, PCIF1, RPUSD1, OR1L4, IQGAP3, KIF6, UTP20, SHPRH, ZNF318, ANKRD36C, PPARA, ZFHX4, SLC67A2, COMTD1, LPIN3, WBP4, FAR2, KIAA2013, MRPL28, FRMPD4, PHRF1, CHD4,
CHD5, SPATA31D1, CABP5, ANXA6, ZNF524, PCDHA13, TRAPPC9, IPO8, ZFP91, RNF146, OXNAD1, MGA, SPRED1, DRC4, CDHR5, ADGRA3, PML, CPEB1, ART5, IRF2BP2, SDCCAG8, ROS1, UTP14C, OR14K1, ZEB2,
PTPN13, STOML1, POU5F1, MSLNL, ZNRF3, PCDHGA5, INO80D, THOC7, PLEC, DCAF8, WFDC3, FAM120A, DNAH14, ASB7, FBXO46, KTN1, CUBN, COL23A1, PERP, SLC4A8, ZFX, BSDC1, ZFP3, PIEZO1, NHSL3,
RHOT2, SLC17A8, OGFRL1, IQCN, CPZ, ZNF324B, SERPINA4, TLN1, PRKD1, NPFFR1, RPL14, TMEM131L, L3MBTL2, LOC342541, SLC9A4, FAHD2B, BRWD1, AGAP2, SEPTIN3, FNTB, KLHL26, GRK4, ABTB2, GALNT2, PLEKHM2,
PHETA2, FBXO5, ZNF468, PLEKHA5, ITGB2, TSSK6, CLIP1, GTF2F1, AAK1, DHX38, UACA, STOX2, DNAL1, BMAL1, C4BPA, SULT4A1, ZNF324, SAMD8, CSNK1A1L, PCSK5, APC2, EXOC1, PRIMPOL, IL31RA, KATNAL2,
KCNC2, SPECC1, BUB1, ATP1B3, CHORDC1, SLC5A8, RAD54L, IRAK2, AHI1, SPINK5, EYA1, GRIN2B, APAF1, LDHAL6B
